microRNA set: regulation of nitric-oxide synthase activity (GO:0050999)
Species: Mus musculus
Database: miEAA, GO Annotations indirect mature

microRNAs (17):
mmu-miR-5101, mmu-miR-181a-5p, mmu-miR-29b-3p, mmu-miR-503-5p, mmu-miR-466m-3p, mmu-miR-122-5p, mmu-miR-1b-5p, mmu-miR-466c-3p, mmu-miR-5098, mmu-miR-30a-5p, mmu-miR-466b-3p, mmu-miR-30c-5p, mmu-miR-3088-3p, mmu-miR-466o-3p, mmu-miR-466p-3p, mmu-miR-129-5p, mmu-miR-433-3p
